# AGMATINE

Organism: Homo sapiens
Source: Probes & Drugs

Targets (18):
- LEF: biochemical pActivity 5.6
- KCNJ1 (potassium inwardly rectifying channel subfamily J member 1): antagonist
- NISCH (nischarin): agonist; biochemical pActivity 4.44
- ADRA2B (adrenoceptor alpha 2B): biochemical pActivity 4.5
- GRIN1 (glutamate ionotropic receptor NMDA type subunit 1): antagonist
- ASIC3 (acid sensing ion channel subunit 3): activator, agonist
- MAOB (monoamine oxidase B): biochemical pActivity 4.0
- MAOA (monoamine oxidase A): biochemical pActivity 4.0
- ADRA2C (adrenoceptor alpha 2C): biochemical pActivity 4.5
- MPAO1: biochemical pActivity 5.52
- CACNA1B (calcium voltage-gated channel subunit alpha1 B): antagonist
- ALOX15 (arachidonate 15-lipoxygenase): biochemical pActivity 4.9
- BLM (BLM RecQ like helicase): biochemical pActivity 8.55
- PMP22 (peripheral myelin protein 22): biochemical pActivity 4.02
- ADRA2A (adrenoceptor alpha 2A): biochemical pActivity 4.5
- CHRNA1 (cholinergic receptor nicotinic alpha 1 subunit): antagonist
- NFKB1 (nuclear factor kappa B subunit 1): biochemical pActivity 6.45
- CYP1A2 (cytochrome P450 family 1 subfamily A member 2): biochemical pActivity 4.5
